Organism: Mus musculus
Source: miEAA, GO Annotations indirect mature

microRNAs (55):
mmu-miR-105 mmu-miR-126a-5p mmu-miR-129-1-3p mmu-miR-129-2-3p mmu-miR-136-5p mmu-miR-149-5p mmu-miR-150-5p mmu-miR-155-5p mmu-miR-15a-5p mmu-miR-16-5p mmu-miR-17-5p mmu-miR-181a-5p mmu-miR-1912-3p mmu-miR-19b-3p mmu-miR-210-3p mmu-miR-223-3p mmu-miR-24-3p mmu-miR-291a-3p mmu-miR-294-3p mmu-miR-295-3p mmu-miR-297a-5p mmu-miR-297b-3p mmu-miR-301b-3p mmu-miR-302a-3p mmu-miR-302b-3p
mmu-miR-302d-3p mmu-miR-3064-5p mmu-miR-3085-3p mmu-miR-3110-5p mmu-miR-324-3p mmu-miR-340-5p mmu-miR-344d-3p mmu-miR-344e-3p mmu-miR-363-5p mmu-miR-378a-3p mmu-miR-3964 mmu-miR-410-3p mmu-miR-425-5p mmu-miR-466a-3p mmu-miR-466d-3p mmu-miR-466e-3p mmu-miR-466n-3p mmu-miR-467f mmu-miR-467g mmu-miR-5125 mmu-miR-5127 mmu-miR-541-5p mmu-miR-669a-3-3p mmu-miR-669a-3p mmu-miR-669b-5p
mmu-miR-669m-3p mmu-miR-669o-3p mmu-miR-709 mmu-miR-758-3p mmu-miR-9-5p

microRNA set: Bergmann glial cell differentiation (GO:0060020)
